# ZNF564 (zinc finger protein 564)

Organism: Homo sapiens
Source: ChEA3 tissue library, prostate
Content: genes co-expressed with the factor in samples of this tissue

Co-expressed genes (300):
KIF27, SCIMP, ZC3H6, METTL15, FRRS1L, ZNF529, LILRA2, ZNF611, DUSP19, SLITRK5, HYCC2, SUGT1, STX17, VDAC1P8, ZNF442, ZNF44, ZNF383, KCNJ13, SPATA17, ZNF154, LRRC37B, CRPPA, TPTEP1, POLR1HASP, ESR2,
CTD-2026D20.3, ZNF813, ZNF345, DNAAF4, LRRC37BP1, SUZ12P1, XX-CR54.1, SIGLEC10, GPLD1, ATAD2B, SLC25A53, ABRAXAS1, WHAMMP2, ZNF788P, CHMP1B2P, FAM161B, ZNF626, ZNF573, P2RX7, FAM47E, RRN3P3, IFT38, ACVR2A, PRDM5, CCDC171,
ERCC4, SPECC1L-ADORA2A, MINDY2, ZNF546, AC002429.5, TPTE2P2, ASPA, BCLAF3, SMIM8, CTD-2311M21.2, PARGP1, FBXO24, SLC71A3P, Z97634.3, AMZ1, ZNF124, AC156455.2, USP49, AAMDC, ZNF808, ZFP14, ZNF566, WHAMMP3, C2orf81, KLRK1,
RP11-705C15.2, LRP2BP, CTD-2245F17.3, ZNF674, RPL3L, RP11-849H4.2, SAMD3, NANOG, GAN, HAPSTR1, ANKRD20A5P, ZNF396, ZNF557, LCN15, UBE2Q2P1, PCDHGB6, UBE2Q2P2, ZNF208, RP11-815J4.6, ZNF280D, DMAC2L, ZDHHC15, ZNF638, CDH6, RRN3P1,
ZNF548, NKX6-2, IKZF3, DTWD1, UHRF2P1, LILRA5, SLC28A2, RP11-453N18.1, NOTCH2NLA, CCDC66, CREB1, EVI5, EPC1, TMEM161B, ZNF518A, ZC3H12B, GVQW1, NPAP1, METTL6, NKAPP1, OAZ3, CTD-2554C21.2, HMBOX1, DLEU1, ZRANB1,
ZNF549, ZNF766, DNAL1, BAZ2B, FAM153B, ZNF141, RASGRP1, ROCK1, AC000367.1, SPAAR, RSU1P2, ABCA9, KRABD5, RP11-504P24.3, RP11-497H16.7, PHACTR1, ZNF283, TCTN2, TAOK1, ZNF85, ZNF891, RP11-726G1.1, EFCAB13, CCL3L3, RP11-848P1.9,
TANGO6, DAAM1, F2RL3, GTF2IP7, IGFL4, ZNF594, CCDC32, ZNF774, ZNF273, LRRC49, ZNF286B, RP11-646I6.3, CHP2, GPR155, ZNF773, LRRC19, BMS1P1, PARP8, ZNF19, ZNF619, CCDC180, PPP2R2B, KATNAL2, PDXDC2P, SBF2,
ZNF829, ZNF347, PLGLB1, RP4-701O16.5, AC129778.2, TSPAN19, TTBK2, RP11-6B6.3, PRSS2, ZNF37A, TRMT10B, IRAK1BP1, DELEC1, RP11-551L14.4, DNAH14, INO80D, RP11-52B19.10, ZNF430, TUNAR, ZNF790, LASP1NB, PUS7L, RP11-586D19.1, TYW5, EFHC1,
ZNF791, TSPAN10, LINC00680, ZNF702P, FBXL13, TAF1, ZNF675, CIBAR1, SCN3B, ZNF493, FAM186A, CEP164P1, APELA, ATP6AP1L, ODAD1, SLC35A3, ZSCAN5A, GPALPP1, CEP162, MRLN, ERV3-1, TEX9, RP11-226E21.4, FAM9C, TIAM2,
RP11-33B1.1, OR2A9P, KCNN3, ZNF785, ZNF329, CENPC, TPH2, GANC, NXNL2, TRIM72, SYNE3, ZNF426, RP11-353N4.5, CTCFL, IPO5P1, FAM227B, LILRA6, NFATC3, ZNF268, MYO9A, ACSBG1, PLD5, KANSL1L, POU5F2, ZNF117,
SLC16A12, ZNF718, DET1, BIRC6, ZNF20, AC005154.7, IRAK3, ULK4, ACVR2B, MAN1A2, AC024560.3, THAP6, CCDC91, ANKRD36B, SCN7A, FOXL2NB, STK4, BMS1P22, AC010980.2, PKD2L2, ZNF570, ALG14, FER1L5, CFAP92, CCDC148,
GFOD1, RUFY2, HLA-L, LAMA2, AC004953.1, SMIM31, XKR4, PDCD6IPP2, ZNF660, CC2D2B, ZNF644, FAM227A, RP11-213G2.1, AP000769.1, CYP17A1, CARF, NOTO, FRA10AC1, CH17-385C13.2, USP3, SRD5A2, ZNF470, NBPF1, TRGV3, ABCA6
